Set: Human rhinovirus A18 1C
Species: Homo sapiens
Database: Enrichr library Virus-Host PPI P-HIPSTer 2020
Set type: human proteins that interact, or are predicted to interact, with a virus or viral protein
Resource: http://phipster.org/

Genes (37):
- APP (amyloid beta precursor protein)
- BAG3 (BAG cochaperone 3)
- BRCA1 (BRCA1 DNA repair associated)
- C4BPB (complement component 4 binding protein beta)
- CD55 (CD55 molecule (Cromer blood group))
- CD8A (CD8 subunit alpha)
- CFH (complement factor H)
- CFHR1 (complement factor H related 1)
- CFHR2 (complement factor H related 2)
- CFHR3 (complement factor H related 3)
- CFHR4 (complement factor H related 4)
- CFHR5 (complement factor H related 5)
- CSMD1 (CUB and Sushi multiple domains 1)
- CSMD2 (CUB and Sushi multiple domains 2)
- CSNK2A1 (casein kinase 2 alpha 1)
- EP300 (EP300 lysine acetyltransferase)
- FBLN7 (fibulin 7)
- FN1 (fibronectin 1)
- GRB2 (growth factor receptor bound protein 2)
- ICAM1 (intercellular adhesion molecule 1)
- NPM1 (nucleophosmin 1)
- SELP (selectin P)
- SFN (stratifin)
- SRC (SRC proto-oncogene, non-receptor tyrosine kinase)
- SRPX (sushi repeat containing protein X-linked)
- STAT1 (signal transducer and activator of transcription 1)
- STAT3 (signal transducer and activator of transcription 3)
- SUMO2 (small ubiquitin like modifier 2)
- SVEP1 (sushi, von Willebrand factor type A, EGF and pentraxin domain containing 1)
- VCAM1 (vascular cell adhesion molecule 1)
- VSTM2B (V-set and transmembrane domain containing 2B)
- YWHAB (tyrosine 3-monooxygenase/tryptophan 5-monooxygenase activation protein beta)
- YWHAE (tyrosine 3-monooxygenase/tryptophan 5-monooxygenase activation protein epsilon)
- YWHAG (tyrosine 3-monooxygenase/tryptophan 5-monooxygenase activation protein gamma)
- YWHAH (tyrosine 3-monooxygenase/tryptophan 5-monooxygenase activation protein eta)
- YWHAQ (tyrosine 3-monooxygenase/tryptophan 5-monooxygenase activation protein theta)
- YWHAZ (tyrosine 3-monooxygenase/tryptophan 5-monooxygenase activation protein zeta)
